# brain (part 1 of 3)

Organism: Homo sapiens
Source: Harmonizome dataset TISSUES Text-mining Tissue Protein Expression Evidence Scores
Set type: tissue
Association: protein-tissue associations from automated text-mining of biomedical literature
Measurement: association by text-mining

1: The portion of the vertebrate central nervous system that constitutes the organ of thought and neural coordination, includes all the higher nervous centers receiving stimuli from the sense organs and interpreting and correlating them to formulate the motor impulses, is made up of neurons and supporting and nutritive structures, is enclosed within the skull, and is continuous with the spinal cord through the foramen magnum. Also named encephalon. 2: A nervous center in invertebrates comparable in position and function to the vertebrate brain. (BRENDA Tissue and Enzyme Source Ontology, BTO_0000142)

Genes (8101):
POMC, GNRH1, TH, BDNF, FOS, CRH, PRL, TRH, ACHE, NPY, CHAT, GFAP, NPS, SST, HTR1A, NGF, TAC1, PVALB, DRD2, GHRH, INS, MBP, CALB1, MAPT, PDYN,
PRNP, GAD2, LEP, CNR1, SYP, GRIN2B, CALM2, CALM1, SOD2, CALM3, AVP, CASP3, APP, APOE, CCK, GRIA1, SLC6A4, CREB1, BCHE, IGF1, OPRM1, MAP2, NTS, NES, RBFOX3,
CHRNA4, HCRT, IL1B, MAOB, DCX, MAOA, GDNF, DNAH8, GRM5, GRIN2A, CALB2, SLC1A2, TPH1, PENK, GAL, NR3C1, GHRL, PSEN1, GRM1, AQP4, TNF, ENO2, ADCY2, AKT1, S100B,
SMUG1, NPPA, GLUL, COMT, VIP, CAT, FGF2, GABBR1, ALB, GAD1, CA4, JUN, ESR1, GPX1, HTT, AIF1, GPX4, RELN, SYN1, GPX5, CORT, CDK5, DBH, ADCYAP1, BACE1,
SLC1A3, NTF3, CRHR1, DDC, DECR1, SHH, AGRP, SLC18A2, MGAM, GRM2, BAX, IL6, OLIG2, CALCA, TP53, MARCHF7, LEPR, NGFR, ABAT, AANAT, HSPA4, SLC17A7, DNTT, PTGS2, MECP2,
CAMK2G, PNOC, SLC17A6, PLAT, GH1, MOG, MAP4, HTR3A, ABCB1, GRIA2, MAG, MMP9, TSHB, ADORA1, NPPB, GAP43, GCG, ACE, MC4R, TAP1, CARTPT, SLC6A1, PNMT, CNTF, FGF1,
MME, TACR1, MTOR, MEN1, GLB1, GNRHR, FOSB, PER2, CNP, GRIA4, TSPO, HK1, NOTCH1, FAAH, NR3C2, HTR2C, GALC, PAX6, DRD3, NRG1, SLC6A2, GRP, RICTOR, PSENEN, OXT,
GSR, NCAM1, PLP1, SRC, NDUFB11, OTX2, STAT3, NPPC, VIM, FMR1, ESR2, GHSR, REN, HMOX1, GSK3B, GLS2, TF, KNG1, MAP1B, CD4, EDA, CCKBR, NTF4, FTL, NPR1,
UCN, EIF4G2, EGFR, PYY, GRIK1, RTN4, CA1, TGFB1, SDF4, GUCY2C, NOS3, FTH1, NF1, PLA2G1B, PORCN, PAFAH1B1, GPHN, GSTA4, GSTA2, DAD1, TUBA1A, GSTA1, FN1, GSTA3, LRRK2,
CCL2, CSN1S1, EGR1, PPP1R1B, GJA1, ATXN3, MAPK8, PTEN, AR, OXTR, ALPP, GLS, ALPL, SLC18A3, ALPG, DRD4, CCKAR, ACTG1, ASMT, PROP1, DLG4, SCN8A, IDH1, LHB, TPH2,
BCS1L, HOMER1, ACTB, FGF8, TJP1, P2RX7, ASCL1, GYPE, NRGN, GDF5, NEFH, PCNA, TTR, MNX1, EIF2AK3, HRH3, OCLN, NGB, MEA1, FYN, FABP3, HNMT, PARP1, CLDN5, SYT1,
ADORA2A, CLOCK, TARDBP, GRM4, PTPA, SLC32A1, DISC1, ICAM1, RNASEH2A, INSR, CD68, OPRL1, HDC, IDE, MMP2, GRIN2C, GJD2, GAPDH, GHRHR, DNM2, KCNA1, TNC, ARC, TSC2, KISS1R,
GRN, DAG1, GNA15, PREP, GNA11, SLC2A1, PTPRZ1, CP, SLC6A3, MAPK3, IFNB1, KCNJ10, NCAN, FUS, TRPV1, PHF1, BCL2L1, NOTCH3, CRHR2, PSEN2, NF2, HESX1, VEGFA, SNCA, ADA,
PPP1R12A, TLR4, NOTCH4, PNPLA6, NT5E, PPARG, GRM7, CPE, MARCKS, DPYSL2, EDN1, FGFR1, ITGAM, HDAC9, LDLR, NEUROD1, SCG2, DES, NTN1, RAC1, CRY1, RAC3, POU1F1, PPY, HIF1A,
AGT, CTSB, PITX3, RTN4R, OPN4, PRLH, GOT2, IL1A, MAPK14, EN1, HCN1, PTK7, CTSD, LAP3, H3-3B, H3-3A, GRIN2D, RAB3A, TFRC, FST, CA13, LHX3, SSTR2, CHGA, SRR,
OLIG1, NSF, SOX2, ODC1, CDH2, TRPC3, MTR, SEMA3A, DMD, EN2, TECTA, FKTN, GAST, FOXG1, EPHB3, DBN1, CRYAB, PTGDS, L1CAM, HRH1, PGR, CACNA1A, CGA, KCNC1, H3-7,
MC3R, KISS1, NEFM, CAMK2A, KCNA2, IGKV1-17, DRD1, TNR, ASPA, YWHAQ, FABP7, DAO, ABCG2, CDC42, C9orf72, ALDH5A1, GRIA3, CARD17P, CA2, TBR1, CASP9, FOXP2, PRKN, DIO2, NOS2,
PTN, EMX2, GCH1, ADM, CAST, GBX2, EMX1, F2, CX3CR1, RPIA, ERBB4, PANK2, SCN3A, AIFM1, PICK1, NRCAM, DBI, MCHR1, F3, PER1, NOS1, SCN1A, PTTG1, GNAS, CASP8,
GOT1, CNOT2, TRIM37, SULT2A1, EPHA4, PTPN11, NKX2-1, SOX10, NKX2-2, HCRTR1, B3GAT1, PTH, SLC1A6, CBS, PROM1, RHO, LGALS4, SIRT1, SLC17A8, ACP3, GJB6, ITPR1, PTCH1, IDH2, GNRH2,
GHR, CXCL10, RGS4, SIX3, CXCL12, CNTN2, CRP, FSHB, JAK2, PPP1R9B, LAMA2, PDE4A, SNCB, INA, UBE3A, KCNMA1, BCAN, P2RX4, PTPRD, NRTN, SHBG, VLDLR, SOCS3, IAPP, ERBB2,
LGI1, SSTR1, NPFF, ATXN1, PYGM, NOL3, AGER, ADRA2A, MGMT, HRAS, PDE10A, APBB1, ASIC1, DTNBP1, KARS1, HEXA, PLG, ITGA2, BCL2, ISL1, CAMK4, TRHR, MCPH1, HCN2, VGF,
TAT, GALR2, SSTR5, HSPA8, SUCLG2, STX1A, PTPN12, MGLL, ARSA, ASPM, WNT1, PAM, GRIN1, PYGL, SLC1A1, KCNQ2, PYGB, THY1, AIP, DYRK1A, CD44, NEUROG2, CRY2, CREM, G6PD,
NR5A1, CCR5, MMD, NFE2L2, THRB, IGFBP3, SPG11, CCND1, PAX2, HOXB1, CAMK2B, IGF2, SERPINA6, BMP4, SCG5, PRLR, OTX1, DLG1, CSTB, KCNA4, NEFL, GALR1, DNMT3B, DLL1, RB1,
FGFR2, NPC1, ZIC2, PLA2G6, TRPC6, LHX4, IL2, HES5, ANK1, CST3, GCDH, SNAP23, PKM, MDH1, TXNRD2, TNFRSF1A, MGP, SHANK3, ST8SIA2, NMU, FSHR, CCR2, PANX1, CTSS, TACR3,
IL1RN, CCL3, ADAM10, OMG, LRP8, PAH, CDKN2A, GLI1, BECN1, DLG3, MDH2, PITX1, EDN3, ADNP, NLGN1, OPRK1, HSP90AA1, OGDH, CS, SNAP25, IL10, UBB, NFKBIA, RLN3, TSC1,
EDNRA, TIMELESS, SV2A, AMPH, VAMP2, PC, SCN2A, SYN3, AADAT, GRM3, PFKM, HSD11B2, NOG, CA3, BSN, PON1, TDO2, TLR2, SERPINE2, ACO2, SLC16A2, NLE1, GNAQ, STXBP1, UCN3,
AVPR1B, NR4A2, SAG, LMX1A, ADCY8, RET, PCDH11X, FLNA, MFGE8, ELANE, ATXN7, HLA-B, UBC, CNTNAP1, SLC16A7, GALP, DLX1, HMGB1, ATP11A, RPS27A, STMN2, CLU, ABCC8, KMO, ATP7A,
REST, ANK3, EFNA5, NFASC, SLC8A1, RYR1, GRM8, THOP1, TYR, CAV1, STAT1, POMGNT1, GRID2, VCAM1, NMB, CTBS, LMX1B, BCL2L11, FASLG, ERVW-1, CNTN5, FLT1, MYO5A, SYN2, MPO,
P2RY2, CDK4, EZR, ENO1, CHGB, PKLR, VAPA, CBLN1, SOD1, SNAP91, HTR2A, RPS6KB1, PTPN3, NPTX2, IRF6, COX5A, UCN2, APLP1, IDO1, SRPX2, TIMP1, FEV, UCP2, RHEB, CSH2,
ATP13A2, IMPA1, P2RX2, SIM1, CX3CL1, SLC6A8, ANXA5, KCNJ11, CD34, CYP46A1, CA14, ADCY1, PROS1, APOD, IGF1R, GAMT, EPHB2, XPNPEP1, POU4F1, KCNN3, GAL3ST1, GRIN3A, GRIK4, CCL5, SNCAIP,
MTDH, VIPR1, GBA1, ICAM5, ITPR3, SOX3, PTGS1, NEUROG1, EFNA2, PARK7, GLP1R, KCNK9, EPOR, SLC8A2, ADAMTS2, EHMT1, PRKAR1A, CKB, F8, SLC1A5, HSD3B1, POMT1, SSTR3, TRPC7, PLEK,
GDA, APLP2, ZHX2, NRXN1, MDK, ENPEP, NTSR1, PTGES, VWF, PDGFRA, GUSB, NPR3, TNFRSF1B, ADK, SORL1, LHX2, GRIP1, MT3, AFP, EIF2S1, VCP, HPCA, GJB1, PCDH11Y, RBM10,
IFNA1, MRPS7, SLC7A11, LSAMP, NUCB2, CREBBP, NPY5R, ATM, CXCL1, ATXN2, SP6, NR0B1, CLIP1, EPO, ADRA1D, RXFP3, TYRO3, NTRK2, PINK1, PPT1, QKI, ACD, NPAS4, HMOX2, GLUD2,
CLN3, DLD, SMARCB1, SSTR4, GLUD1, PLAU, CSH1, STAR, ZIC1, CASK, FURIN, SYT4, NRP1, POU3F4, CHRM2, CTSC, GLI3, RASGRF1, RCVRN, MTHFR, KCNQ3, PPARA, ABCA1, SIRT2, ELAVL3,
PROK2, SLC11A2, DDIT3, SEPTIN5, CKMT1B, DNMT1, PDGFB, AKR1B1, CDKN1B, PNMA2, EFNB3, CYP19A1, TXN, DPYSL5, CSPG5, HMGCR, DCTN1, TG, SNED1, ADRB2, IARS1, SMN2, NLGN3, THRA, EGR3,
GPER1, FOLH1, KLF10, KCNJ12, PITX2, CDKL5, LINGO1, PDE5A, SPG7, AGTR1, SACS, ROBO1, DNM1L, CYP2D6, CNTNAP2, HOXA2, AVPR1A, LGALS1, NPSR1, VCAN, NCSTN, AQP1, CYP2B6, ATF4, SAR1A,
HBA2, GSX2, UCP1, ROBO3, INHA, CRHBP, ATP7B, ELP1, MYLK, GUK1, HTR1B, HSPA1A, MET, CHRM1, PDXK, PLA2G4A, SOX1, CHRNA7, DNM1, ARF3, CRMP1, SMPD1, GCK, SNCG, KCNJ9,
PRIMA1, CA12, EPHA5, MRAP, MMP3, NPAS2, PPIG, ROBO2, PEBP1, ALAD, JAG2, MIF, GALR3, TPM1, NMUR2, CHRFAM7A, CPLX2, FBXO17, PER3, EIF2B5, CYP2D7, SLC17A5, GABRA1, RGS7, HDAC2,
ZNF804A, CACNA1B, CNTN6, DIO3, ANOS1, AP2M1, IL1R1, BACE2, TRPC5, GABRA2, TGFB2, APEH, DPYSL3, WNT3A, DLX5, ADGRG1, PSAP, NLGN2, FKBP5, CXCR4, NAIP, RAB1B, PTH2, THRSP, SEMA3F,
SMPD2, RORA, ANPEP, SHANK1, GJB2, RAP2B, ADRA2C, NPW, MBTPS1, ADAR, SARS1, SPTAN1, LHX6, ADCY5, ARRB2, POLG, HRH2, TLR3, TRNAU1AP, SLC30A3, MAP6, CSF2, FGD1, XIAP, DHCR24,
HOMER2, SORT1, MLX, DSCAM, ITM2B, HSPA5, CTSA, MAPK1, NDN, SATB2, HAND2, GSN, MCM8, CAMP, SMN1, NPBWR1, APAF1, KCNA6, MYD88, HTR5A, CAMKK2, SYNJ1, PGF, CHRNA5, MECOM,
TPP1, SERPINE1, TRHDE, OPA1, PCSK2, HBA1, MAP1A, ARG2, CPA6, MAP3K11, SURF1, CSAD, AHR, GPR17, VAMP1, AKR1A1, CRX, PTS, ENTPD5, FGFR3, SRY, ADCY3, FEZF2, KIAA0319, ABCC1,
EPHA7, EFNB1, TNNT2, SPTB, SOCS2, PCSK1, GPR162, MC2R, CPB1, CDK5RAP2, KCNJ2, PDE1A, NPY2R, KCNJ3, NFKBIZ, LPP, TPPP, SLC12A6, CFH, NPC2, CDKN1A, SCN4A, DARS2, RDX, NUMB,
CPLX1, ADCY7, IGFBP1, CDH4, CASR, CALR, OGT, HAP1, ALOX5, BEAN1, TRPC1, THTPA, CDC5L, POMT2, LYZ, CDH8, KCNC4, ATP2B2, NR2E1, KCNJ8, MB, DSE, GJC2, ATF3, PLCB1,
SELENOS, POU3F2, QDPR, FKRP, HDAC1, SCGN, DHX9, FUT4, NAGLU, CTNND2, MSN, ASRGL1, MRI1, TWNK, UTS2, TNFSF10, NEUROD2, HTR1F, CD79A, HSD11B1, IRS1, PEA15, PDE4B, MMP12, AMT,
SEBOX, PPIF, MMUT, DICER1, HOXA1, CACNA1C, YWHAE, RGS2, P2RX1, CD200, NDEL1, AHI1, ARRB1, SPTA1, LOX, P2RY6, AP2B1, SGSH, TRPC4, APH1A, TAAR1, SPP1, GCLC, SYT2, ADCY9,
DCC, RACK1, TIMP2, DTNA, ACKR5, ABCD1, ARX, MAPK9, IDUA, LIMK1, PLCG1, MC5R, EFNB2, UNC13A, NCOA1, APLNR, EPHA3, TKT, F7, CLN6, SCARB1, C19orf12, DAOA, PSD, SDC2,
LGALS3, ADAM17, UBE2K, HOXB2, NPEPPS, QPCT, ST8SIA4, FAT1, CCM2, RIMS1, DARS1, PROKR2, MLC1, HTN3, KRIT1, AP1M2, DLST, PANK1, P2RX3, EPHB1, NFIX, TMTC1, CD40, PGK1, CNTFR,
TAC3, ARHGDIA, KYAT1, CHMP2B, TFAP2A, SGCE, NMS, KCNJ4, KIAA1549, EEF2, TXNL4B, CAMK1, FKBP1A, EDNRB, KCNAB1, SMO, CYP2E1, IGFBP2, HGFAC, WDR20, LHX5, KCNC2, BMP7, SEMA6C, CELSR3,
PDE4D, HPRT1, TFAM, OGG1, ADGRB1, AHSG, RYR3, FGF17, PLCB4, ADCY4, MOBP, SP8, SLC5A7, LATS1, SQSTM1, TNS1, ADRB1, METTL13, HNF4A, CKAP2, THAP1, TREM2, CDK2, F2R, NRP2,
H4C3, H4C2, H4C1, H4C6, H4C5, H4C4, H4C12, H4C11, H4C9, H4C8, LARGE1, STX8, GABRA5, EPB41, H4C15, H4C14, ANXA1, OPHN1, MYRF, DBT, H4C13, H4C16, SERPINA4, GRIK2, PTF1A,
CLN5, CD36, NEO1, ERBB3, CXCR3, CHRNB2, SCARB2, B4GALNT1, MC1R, CASP6, KCNA5, CSF1R, AGAP2, ATOH1, GRB2, CAPN2, CKMT1A, DCDC2, PGRMC1, ADCY6, PFN2, WWC1, OXR1, ARHGEF9, LRPAP1,
SPTBN2, PPP4C, NPAT, SLC25A27, BIRC5, ADCY10, IRF1, LBR, HNRNPA2B1, GNRHR2, FTCD, PICALM, ARNT2, WFS1, NOCT, PMCH, SLC6A7, SCN10A, HSF1, DNAJB1, PPP2CA, XBP1, PSMC6, RLBP1, ID2,
EIF2B2, ANGPT1, VSNL1, CTSL, FLOT1, SLCO1C1, MGAT4C, LAMB2, PRKAR2B, RPS6, DNAAF4, ADRA1B, CD59, GABRB3, DNAJC5, WDFY2, SH3GL2, ABCC3, FTO, NNAT, TYROBP, RORB, TRPV4, PCLAF, SERPINB1,
POU4F2, CFD, FOXO1, DBX1, ARHGEF12, FGF3, JAG1, CDH1, CLDN11, XRCC6, MYEF2, TES, SHANK2, NEUROD6, CDH7, NMT1, PGPEP1, RNPEP, ACE2, FA2H, GAN, BOC, MDM2, TAMALIN, KCNJ16,
HCRTR2, VDAC1, TICAM2, CKMT2, CAV2, SERPINC1, HLA-DOB, CR1, RPH3A, SERPINB6, EGR2, NME2, ALK, JUND, EIF2B1, CXCR2, AVPR2, HCN4, GRK2, FGF14, CKM, HSPA9, NPTXR, RAC2, LHX9,
FXN, NHLRC1, IFT122, MTNR1A, PSPN, UBA52, DRD5, ANXA2, IL4, SRF, APPL1, CDH19, CABIN1, GSTM2, ATG7, SLC2A2, BAIAP2, SP1, KAT5, HEXB, YWHAH, BMP2, SELP, GLTP, IL18,
PIK3C2A, BBS2, NFIA, GABRG2, EPS15, RTN3, ATP1A2, UGT8, SLC22A8, WDR62, SDC3, NAPA, KCNJ5, CHKA, CSN3, IRS2, KCNAB2, PPIA, SMAD2, GLI2, PPP3CA, LRP5, NRN1, COX8A, PHGDH,
PCMT1, PPP1CA, FRY, SLC29A1, ATF6, SULT1A4, SERPINA7, CHRNA3, KCNK2, ANKK1, FSCN1, CCND2, TOMM40, RPS6KA5, SULT1A1, NAA50, PDGFRB, KL, PACSIN1, TBX1, AGA, LRP2, LMNB1, LRCH4, RAB3GAP1,
CHRD, HTR1D, CPEB1, PTH2R, MEF2C, SLC22A3, MANF, RGS7BP, AOC3, ANK2, HBEGF, THBS1, WNT8B, PTPRC, LPA, KRAS, EPM2A, TTL, CNTN4, KYNU, PLXNA4, EFNA3, HTRA2, MPST, PTER,
IFI30, MYCN, GNB5, ABCA2, RBFOX1, ARF1, PPP1CC, CDNF, AKR7A2, COPS2, SHC3, BCL11B, NECTIN1, PAF1, TSKU, UBE2S, ENPP2, ITGA4, PTMS, GJC1, PLA2G2A, B2M, HPGDS, HSPD1, DPP6,
CYP26A1, RBPJ, ADRA1A, GH2, KDR, SELE, PFN1, LIFR, SV2B, CTTN, GABRA4, SGK1, PON3, DPP4, PPP3CC, CASP2, SLC38A1, REL, NCS1, GMFB, PAX3, ADRA2B, FDX1, POR, HNRNPC,
IMPACT, RTN1, CRLF1, FGFR4, DIABLO, FOXA2, DHCR7, FASN, CSPG4, TARP, NKX6-2, GRIN3B, ATRX, MCF2, TOR1A, NADK, ACAN, CDK5R1, ABCC4, ID4, BSG, CYP1A1, NQO1, CXCL8, NTM,
TUBB2B, ATG5, CALY, FZD1, OXCT1, MARK2, SYNPR, CACNA1G, HAAO, FOXP1, POU3F3, LARS1, UNC13B, TXNDC9, SLC24A1, CEBPD, SCRT1, LHX1, SOX9, DCLK1, PRDX5, CDKN1C, SLC30A1, NFIC, HLA-C,
TUBG1, TGFB3, DVL1, KCNJ13, PHOX2A, ARSH, NTRK3, GABARAP, SCG3, FOSL1, NPAS3, CHST3, ALDH1A1, MIR137, MAP2K4, NOTCH2, CXCL9, OTP, PRLHR, SNAPIN, IDS, ASIC2, PTPN1, KEAP1, GPR37,
CCR3, BHLHE41, TERT, PLD1, PKN1, C1QB, LTA, ATIC, MPIG6B, PRDX2, NOTCH2NLA, EFS, TNFRSF19, VSX2, CXCL2, HPX, PON2, HDAC4, CCL4, FOXD3, CABP1, TSN, TCEA1, G6PC1, GGT1,
SEMG1, MKI67, CYP11B2, ARF6, RASA1, ADORA3, ANGPT2, PAK1, PLEKHG4, CALCRL, KCNK4, MMP1, VCL, DLK1, HSP90B1, PGAM1, DAP, IKBKG, SCTR, HAND1, PRSS3, ALDH2, KLK1, ADM2, PCLO,
SOX11, RPS19, CANX, LDHA, EEF1A1, WAPL, PLA2G7, PMP22, SCN1B, HTR4, CTRL, CHRM3, PCSK1N, PLK2, KCNB2, CLN8, CSNK2A1, ATRN, EGR4, GRPR, SCX, PRDX6, CADM1, BEX2, BASP1,
GABRB2, PPP1CB, PLD2, RELA, GPR50, GSTM1, MIB1, DDO, YWHAG, RARS1, CASP7, KLK6, SLC16A1, SRGAP3, HNRNPDL, IGBP1, CTNNB1, PTK2B, SLC1A7, LDB1, EFHC1, PIDD1, PTBP1, GATA2, SGPL1,
TBP, CDH6, SPR, TPI1, NEDD4, STX1B, COA8, NT5C1A, HDAC6, ETFA, DKK1, ADAP1, F9, RD3, DNMT3A, SIM2, CCR1, MFN2, SLC25A12, DMBT1, AQP2, CCL13, ATP1A3, NTRK1, KCNQ5,
PRSS12, SPAST, PDPN, WARS1, IMMT, NLN, VRK1, KIF3A, MSX1, YY1, DYNC1H1, AGO2, BMI1, HCN3, NPB, APOA1, UNC5C, ASS1, NDE1, TIMP3, INPP5A, ASTN1, NEUROD4, CYFIP1, CD163,
CLCN3, ZIC4, RND2, CYGB, PRF1, RBP3, ATP2B1, F5, EIF4E, CDIPT, M6PR, WNT5A, UTRN, SEM1, PHLPP1, NRXN3, SIX6, H2AX, CPT1C, PISD, NAA10, BNIP3, SYT3, DMRTA1, LTF,
TMSB4X, VDR, GPR88, PPP3CB, DEAF1, TLR9, KIF5C, ADO, TMEM245, APBA2, MMEL1, CPAP, FEZ1, RIPK4, SLITRK1, PPP5C, SNRPN, LXN, DPYS, TNNI3, CD200R1, PLLP, OTOF, PDSS1, STRN,
LAMP1, CDK16, SUOX, AKT3, STAU1, PCP2, TRPM7, GPR55, RAB3B, PTHLH, BEX1, TACR2, NPFFR1, RYR2, GSS, UNC5A, SMARCA2, ENTPD1, SMAD4, GNAZ, ARG1, PAPSS1, RHOB, HDAC3, HDAC5,
DPYSL4, PTGER4, S1PR1, PRSS21, PCDH9, CD86, CRYZ, CNTN1, KIDINS220, TGS1, LCN2, ABHD6, NAT1, LCK, LHCGR, CGB5, NDRG2, NR4A1, LGALS7, CDK1, FXR2, ACVR1B, ACLY, ADCYAP1R1, NAPEPLD,
GSX1, CEP290, ELAVL2, CGB8, TRPM3, GABRA3, GPR6, MGAT5, SLC16A3, GLO1, KCNB1, SCO2, FKBP4, SLC4A4, ATP4A, BAG1, ARTN, CISH, CARS1, UGCG, PROX1, AXL, ANXA7, SPARC, SPOCK1,
NMUR1, NDUFA1, CGB7, TGM2, ACVR2A, PLA2G10, PNMA1, FOXM1, ACVRL1, NSG1, TIAM1, CEND1, NEGR1, PCDH17, DTNB, CNIH2, DLGAP1, HIP1, LYN, AFG3L2, KDM5C, UBQLN1, CGB3, GABRD, UBE2H,
DUSP6, RETN, THBD, NTNG2, GPC1, NFAT5, PRDX1, NRL, QRFPR, AGPS, MAP2K1, CYP3A4, EFHD1, BDH1, SYNPO, CHN1, TFIP11, RASD2, NR1I2, DNAH9, HOXB3, GCM1, CDH5, C5AR1, PLXNA1,
ZFYVE26, MFN1, KCNK10, MAP2K3, CRYGD, ATP12A, PFN4, ACAT1, EPHX2, MLN, RPGRIP1L, CHRNB4, CBLN2, COX4I1, IGHV3-30, AMH, DNPEP, RGS20, ENTPD2, KIF5B, RGS9, NEXN, QPRT, PANX2, C3,
YWHAB, RAP1GAP, S1PR5, EIF4EBP1, NLGN4X, PPEF1, POLI, FGF20, NCALD, PDHA1, SLC16A4, ASL, PRRC2A, SLC4A10, DUOX1, SIRT3, RGN, MAP3K5, C1QTNF5, VASP, RGS14, SLC38A5, ELAVL1, BTNL2, EMG1,
PLCD1, ARFGEF2, RYK, MPZ, CHD7, PLXNB1, CLDN1, HFE, RPS6KA1, KLK4, STMN1, S100A6, NELL2, SPA17, SLC25A16, BIN1, CACNA1H, STIP1, JAK1, NLRP3, CRB1, MAGI2, SYNGAP1, ALLC, MSX2,
CNOT1, ALDH3A2, PCDH10, DYNLL1, GSTM3, CD47, ACTN2, SLC6A11, VIPR2, SMAD3, FPR2, DDAH1, ADAM22, SEMA6A, DAGLA, DOLK, CUX2, PPP2CB, HSD17B6, FOXL2, DHRS9, TSHR, PGLYRP3, AMER1, MBOAT4,
LRRTM1, NME4, TRPA1, B4GALT5, CYLD, PPP6C, SIRT5, ERN1, CHRM4, RCOR1, GJC3, IGLL5, C1QBP, KIF17, RAMP1, SERPINA2, NTSR2, RAB8A, NANOG, GLG1, HMGA2, SETD1A, SPAG9, TST, TREX1,
TCHH, AFDN, UCHL1, S100A9, DPP10, MAEA, ALDOC, BRS3, NOVA1, FIG4, PADI2, CTH, MAPK10, RAB8B, ELAVL4, CLDN7, ZBTB18, CTSH, AXIN1, HOXB4, DUSP1, WDR45, HYOU1, PGRMC2, RASD1,
RFX1, IL13RA2, RFX4, PXN, YWHAZ, ELSPBP1, SRI, STK11, DUOX2, GSTP1, NPR2, AACS, TMEM11, GPM6A, TOP1, GDI1, IL13, PAGE5, NME3, GOLPH3, IGF2R, STS, SMS, SIRT6, SUMO3,
SLC29A4, CA8, PDCD10, SLC9A5, CD46, MON1A, QRFP, FADS2, DMPK, ACP4, ECI1, FGF9, HBB, BHLHE22, EIF2B3, HINT1, PNP, LIN7A, ATP6V0C, TSEN54, HPCAL1, NPTN, POLDIP3, IGSF1, EEF1A1P6,
VPS13A, JPH3, GLRA1, CC2D1A, CYSLTR2, SLC6A6, KCNJ6, PAK3, PECR, SYT7, PNKD, NEU3, HGS, DGCR8, ATP6AP1, GFRA1, IFITM1, COL6A1, BCAT1, ETHE1, FLVCR2, TTBK2, VEGFB, COL4A1, ATP2B3,
PPFIA1, HGF, RCAN1, GNAL, SLC12A3, DOP1B, CRAT, BEND3, EPHA8, CD9, HSD17B10, GFI1, ARHGAP32, CST7, MLYCD, PRTN3, OPRD1, RIPK1, ARPP19, LAMP2, PRCP, SEMA4D, RAB2A, HLA-E, PDE1B,
SEMA3C, KLK15, PCP4, CALCR, CBL, ABCG1, PRODH, CCN2, KLHL1, RANBP3, SNORA29, TNFSF13B, AQP9, CALD1, PRKDC, P4HB, VAMP3, ITSN1, SLC5A3, SPTBN4, BPGM, PPP1R17, RGMA, PIN1, BCO1,
SKAP2, SDHA, MCHR2, LPL, VANGL2, NAMPT, TUBA1C, GREM2, TMEM106B, HSD17B1P1, IDH3B, GIP, MSRA, TGFBR2, TJP2, BLVRA, ADAM23, FOXB1, MTNR1B, PRND, SIRPA, TBX19, RHOD, SUMO2, HPR,
CYP2J2, COLQ, NRAS, ABCA8, CUX1, RALA, HBD, RRAS, HPD, ALDH1L1, APTX, NUMBL, SIRT4, MAP3K12, CDON, FOSL2, OPTN, ISL2, PRKG1, PYCR1, PPP3R1, GPR39, DMBX1, CCNB1, NDUFAB1,
EPB41L1, GCGR, MXD4, BANF1, KIRREL2, ROS1, GCM2, TSNAX, CHRNA6, HSPA1B, FOXP3, BCAT2, CEPT1, SIRT7, OLIG3, GLA, PARD6A, AMD1, GADD45A, RAB3D, CSNK2B, DDN, DAND5, NME1-NME2, SCD,
ATF2, MEF2D, MARK3, EXT1, P2RY1, MX1, SLC40A1, UNG, CRBN, PGAM2, CLTB, CPVL, ZKSCAN7, NMNAT1, PDE7A, FXYD1, PHB1, NETO1, BDKRB2, CNR2, SLC25A3, PPP1R15A, IL1RAPL1, NPTX1, SULT4A1,
KLHL2, SIK1, DLX6, GRB10, ADD2, TADA3, SPHK1, NMBR, HNRNPA1, MAP3K13, COL18A1, PMM2, CNST, PTAFR, SRRM1, ADAM9, PDC, KLF9, CSNK1E, RTN4RL1, MED12, ESAM, ID1, SIAH1, IREB2,
RARS2, TAF1, ANG, MYT1, SLC38A2, CHI3L1, EEA1, PAOX, STARD13, STX3, PVR, DPP7, NBEA, CDKN2C, PKD2, CLEC10A, CD40LG, GBE1, PRKCG, ARHGAP18, NFIB, CYCS, GPSM1, HOXD4, RBP1,
KIF2A, MARCKSL1, CLEC3B, PDE2A, CD38, YME1L1, DNAJC6, OTC, MYC, GNPTAB, UGT1A4, GPI, CRK, PEMT, PTPRS, MEIS2, KLF4, SPTBN1, UGT1A1, PPFIA3, FLAD1, EPHA2, WNT7A, PAX7, VAX1,
MMP7, ITPR2, CTF1, ENDOG, MAFB, LRRTM2, NCF4, GAS6, MSMB, ZEB2, MDGA1, IGFBP5, SELENOW, WNT7B, TGM1, RGS8, TP63, ITGB1, TRAF6, MELK, HMGA1, CDKN2D, MMP8, RPL13A, PLTP,
ENTPD3, TAGLN3, CTNNA2, SEMA3E, HSF2, ABCA7, APCS, KCNH6, PCNT, CIB1, NSMF, ADGRB2, EBF2, SEMA7A, TYRL, ACVR1, POLR3A, RGS10, GNS, STX6, GPR3, VPS72, UBQLN2, OPALIN, PEG3,
SOX8, HTR7, SPOCK3, CHPF, VPS35, AZU1, FGF19, ARPP21, BDKRB1, GDI2, DIO1, CEBPB, IVL, LDHB, RNASE1, LRRC4, FGF10, SLC12A5, UGT1A5, IL2RA, GABRA6, GABBR2, L2HGDH, XDH, ELL,
PITPNA, TRAPPC9, CAMKK1, METRN, EZH2, PTPRF, LGI3, PCSK7, HP, KIF1A, TTPA, SHC1, ID3, ADIPOR1, TRAK2, PTBP2, UGT1A7, SEPTIN7, JMJD6, ASPNAT, POU4F3, S100A10, KCNC3, PPARD, UGT1A10,
UNC5B, HOXA3, SELENOM, KCNN4, CLEC2B, SLCO1B1, CHRNB3, CDR1, SOX4, SCRG1, MBTPS2, BAG3, ATCAY, PTPRB, OFD1, HSP90AB1, LHX8, NFATC4, LPO, HAPLN4, SOX5, ABCG4, SH2B1, FOXJ1, LRRN1,
TRPV2, TLE4, FADS1, DBP, ECE1, STC1, KMT2A, MPDZ, RHOA, UGT1A8, ADGRB3, CDH11, SPG21, BMAL1, NPHS1, FABP5, DNAH14, DNAH12, ERCC6L, DHFR, SULT2B1, NRDC, SV2C, KCNH5, LEF1,
UGT1A9, H2AC18, H2AC19, IRF3, PHYH, NOX4, PMS2, AGL, PBX1, KALRN, ST8SIA3, APOB, CYB5A, CELF4, SRGAP2, AQP3, SORD, TMOD2, CYP26B1, PPP1R1A, SYVN1, SPARCL1, NAV1, FADD, SIGLEC11,
MSI1, RAB3C, GCLM, CYP1A2, ALDH1A2, ATOH7, IL6R, BSX, FMN1, CLEC3A, CACNA1S, PLXNA3, ADSL, AOC2, CTXN3, DSC3, STAT5B, DYNLT1, APBA1, AHCY, PRDX3, NOVA2, F11R, OSM, ATOX1,
ENG, DVL3, SIGMAR1, CPEB3, NPFFR2, TMEM67, MMP14, A1BG, DPAGT1, CYSLTR1, A2M, H2AC20, MAS1, PCDH7, RAPGEF4, LRRC7, MYOC, ACO1, IRF7, SEPTIN11, EOMES, ICAM3, E2F1, SYT10, ANP32A,
RESP18, FRZB, MT1M, CST4, TLE1, ZFHX3, CDO1, SELENOH, SLC25A17, FBLL1, SLC5A5, PPP2R2B, IGFBP6, MCM7, RXFP1, ERC1, ZMPSTE24, MELTF, RAPGEF3, MEF2A, PGC, SFRP1, WAS, HPSE, OCM,
GUCY2D, CBLN3, DGKI, HEXD, SPRY1, CACYBP, CDR2, SLC2A8, UTS2B, PMEL, PIK3CA, SORCS2, PRKG2, MSH2, H3C7, H3C8, H3C4, H3C12, H3C11, STIM1, AQP5, GPR18, H3C2, SMARCA4, HOXD1,
TRPM4, WT1, HES3, DNER, DNAH5, PSPH, NR4A3, CELSR1, TCF4, PCSK6, NAT2, RAB1A, SIL1, PLXNA2, LRP1B, SKP1, NHLH2, ALDH1B1, TRIM47, SELENOI, CTCF, NDRG1, CRTC1, SLC25A14, ARHGAP1,
KCNQ1, BMP6, FFAR1, TTYH1, MIR107, TRA2B, MAZ, PDE8B, PDHX, HELT, ADIPOR2, WNT2B, CAV3, LALBA, FZD9, STK4, AKAP5, SLC25A19, PNPO, OPN3, P2RY11, GABRB1, PPAN-P2RY11, SETD2, SLITRK5,
IDH3G, ZNF185, PTOV1, SYNJ2, HSD17B4, SDHB, ZDHHC8, BBS1, CTBP2, PRSS50, EPB41L2, PDP1, HEPACAM, CSNK1D, GATA4, HSPB1, IL17A, ERAS, PCM1, PRKCA, P2RY14, MSTN, BARHL1, IL1RAP, PCDH1,
ATP5PO, OCM2, KIRREL3, TEK, FXYD6, GSK3A, PPARGC1A, PRICKLE2, CTSE, GZMB, PALM, SEPTIN6, NDP, CYP1B1, CHRNA1, MOGS, LMTK1, HNRNPK, AGTPBP1, MEIS1, HMBS, CD6, RAF1, TFCP2, RHOT1,
GBA2, PFKFB3, HOMER3, TPT1, KLK8, CLK1, NEU2, MACROD2, F2RL1, EPS8, CALCB, LMO4, NR1D1, GRK1, SLC15A2, MIR21, HSF4, TPO, MAP4K5, FUBP1, NPHP1, C3AR1, WNT2, INCA1, STK38
